# 46,XY sex reversal 3

Organism: Homo sapiens
Source: Alliance of Genome Resources disease annotations
Evidence codes: IAGP association of genotype and phenotype

A 46 XY sex reversal characterized by an XY karyotype, phenotypically female genitalia and failure to develop secondary sexual characteristics at puberty including menstruation that has material basis in heterozygous mutation in the NR5A1 gene on chromosome 9q33.3.

Associated genes (1):
- NR5A1 (nuclear receptor subfamily 5 group A member 1): implicated, IAGP

Identifier: DOID:0111772
Synonyms: 46,XY Gonadal Dysgenesis, Complete or Partial, With or Without Adrenal Failure; 46,XY Sex Reversal, Partial or Complete, NR5A1-Related; DISORDER OF SEX DEVELOPMENT, 46,XY, NR5A1-RELATED; SRXY3; XY sex reversal, with or without adrenal failure
Parent terms: is a autosomal dominant disease; is a 46,XY complete gonadal dysgenesis
